TIMM23
Homo sapiens, miEAA, NPInter mature

microRNAs (14):
- hsa-miR-375-3p
- hsa-miR-224-5p
- hsa-miR-433-3p
- hsa-miR-135b-5p
- hsa-miR-409-5p
- hsa-miR-342-3p
- hsa-miR-196b-3p
- hsa-miR-155-3p
- hsa-miR-431-5p
- hsa-miR-299-3p
- hsa-miR-340-5p
- hsa-miR-371a-3p
- hsa-miR-125b-5p
- hsa-miR-590-3p
